Myf5 (myogenic factor 5)
Rattus norvegicus, TFLink, small- and large-scale evidence

Targets (1):
- Myf6 (myogenic factor 6)
